Bed nuclei of the stria terminalis, anterior division, dorsomedial nucleus
Mus musculus (genes given as human orthologs), Harmonizome dataset Allen Brain Atlas Adult Mouse Brain Tissue Gene Expression Profiles

Set type: tissue
Association: gene-tissue associations by differential expression of gene across tissues
Measurement: gene expression by in situ hybridization

High expression (780):
IL36A, PIERCE2, PEX7, XRRA1, SLC40A1, ANKRD1, TXNDC2, ECEL1, FREY1, IL36R, COP1, OR51A7, TMEM86A, A1BG, VAMP2, GPR22, TMEM229A, ITGB3, FBXL18, APOBEC4, EMC8, NLRC5, MAP2K3, RFC5, SPATA19,
SORCS1, TMEM215, GRIK1, CYP17A1, OSCP1, GPX6, TLR8, IL1B, TRIM55, HSPE1, ZSCAN20, TTC38, POLR3B, TMEM179, HSBP1, PDS5B, DICER1, SNX31, CATSPERG, ANKRD27, MYO1A, LRRC25, CEACAM20, ZFP30, ZBTB14,
SEC61A2, NT5C1B, PPP1R3A, CD36, FAM221B, CIB2, SHC2, DCP1B, PALS2, KLHL21, SLC12A1, TEX22, CPSF4, OR5A1, SEMA4D, ARVCF, PTBP1, ZNF667, BTG4, SLC35E3, ZNF25, GRID1, PNOC, CEP152, TFAP2E,
LOC728392, CHD1L, USP43, FOXF1, ATXN7L3B, ALDH1B1, AAMP, PHC3, FMO5, VPS28, PDZRN4, NASP, ASB7, CDH4, GART, OPRK1, METTL1, SH3BGRL, MRPL36, SEPHS2, TMED1, ANKRD65, EEF1D, OR1I1, FAM53A,
PRDM1, ASIC3, GPC3, MBD3L1, RAD54B, CLPP, OIT3, B3GNT1, PARD6A, TSPO, DBR1, UBE2U, DOCK6, GOLGA4, EPM2AIP1, TRPM5, SPCS2, XDH, N4BP1, NENF, ATXN1, NEO1, STKLD1, NKAPD1, ESR1,
COLEC11, CIRBP, DYNC2LI1, CLK1, MPL, P2RY2, RBM12, SH3GL3, GNAI2, BICDL2, IBA57, REG4, FOXS1, BLCAP, CDK5RAP3, LMOD3, SLC5A8, LRRC10, UCN3, SRPX, ZFP92, SYCE3, REV3L, PCDH8, HOXA10,
PROM1, WNT16, MAGOHB, MUC6, ZNF655, CD300LG, IFT74, ZBTB34, CWH43, GABRG1, AR, NIPAL2, PDIA6, PNMA5, DOCK2, GPRASP1, TSKU, USP29, XPC, BCAP29, LRRC41, TSR2, GAP43, CD207, SSBP1,
BMP10, TMPRSS15, DDX31, TRO, APOA1, XPO1, PDGFRA, ITPRIP, WDFY4, STX11, HYPK, RCN1, GFRA1, C1QTNF7, MYL2, NMU, DYNC2H1, CRH, GGA2, ZBTB21, GALNT2, SPMIP10, RXFP3, SYT6, TEX56P,
LY6H, ANKRD45, THAP4, UBE2M, WSB1, CNTNAP2, YDJC, TCF21, C1GALT1C1, CTTNBP2NL, ZC3H12D, TPGS2, STK25, RYBP, MSLN, RING1, SETD1A, PUS7, HCRTR2, PHF13, TRA2B, TNFRSF13C, CTC1, C1orf52, PRMT1,
POU3F2, RGS17, GPR101, OR4K5, CES3, MOXD1, TP73, AOPEP, SLA2, UQCC6, AKAP8L, CD209, PPM1M, PRR16, SNX4, TLR1, JADE3, SLC43A3, SLC28A3, BLOC1S2, NGB, KDM5A, GNPDA2, MS4A3, SLC25A29,
ALOX15, MARCHF7, PLA2G4F, DLG5, ESR2, PCDH18, JMY, PYY, NPHP3, PCDH11X, FRMPD2, CPT1B, MORN1, CSE1L, XIRP2, CASP6, CDR2L, EDAR, PCCA, COPG2, TP53INP1, GALNT5, LRRC15, C4orf33, CDK5RAP1,
SMYD1, DSCAM, RAB27B, SPEF2, UROS, PLCD3, LRRC52, PRF1, KIFAP3, ARMC12, SLC45A2, XPO6, ZNF205, RPL7, BRD1, MTIF3, MARVELD2, PLA2G3, DPY19L2, SLC67A2, PAK3, KEL, TCF3, TNFSF18, ULK3,
LOC100129924, PRPF38A, MCFD2, IFI44L, CEP68, SLC44A2, RPL10, MAP1S, LPP, POF1B, PCDH17, SCN5A, OTOF, TAC3, CPXM1, NADSYN1, GAL, HAP1, GALR1, MAGEH1, NTAN1, N4BP2L1, AGBL1, TIMM29, SEMA3C,
PLEKHA3, CSPG4, SOCS3, CD163, PABPN1, TBCE, CDC27, RNASE6, CNPY4, DNTTIP2, PGRMC1, WT1, CFI, TOMM20, PRLR, HTR7, RPAP1, ANKK1, CENPN, HAUS6, NDP, CATSPER3, SYTL4, P3H3, ARMC2,
MYO3A, GREB1, TXNDC5, BRME1, C2CD4A, PARP8, TFCP2, ATXN10, UQCC2, RXFP2, RPL3L, TAGLN2, AZI2, LSM14B, AHCY, GNA14, CHD5, TLR9, SLC15A4, NPY2R, RPS6KA2, FANCL, RINL, CAPN13, SLC41A2,
SRSF10, COQ8B, ADCY6, TSGA13, HOXB13, EEF1B2, RTL5, ERBIN, SLC22A17, RPF2, LHX6, PAPSS2, NIPAL3, TMEFF2, TMEM59L, SCML4, LENG9, NEURL2, SHBG, TYR, GTSF1L, TEAD2, GOLGA7, LMLN, NCAPG2,
TOX4, PGR, CYP4A22, MAP3K1, SPCS1, PACC1, TOR4A, PSMG1, MRPL40, MEST, COL4A2, AGR2, LOC102288414, TBCK, SHROOM2, FGFRL1, KCNK16, RPS15A, MRM2, IQCE, DDX55, NNAT, RDH12, MB, TLL2,
OSBPL1A, FNDC9, DDIAS, KRTCAP3, HACL1, RYR3, ZMYM6, CDKN2C, HK3, PCED1B, S1PR3, AASDHPPT, CPLANE1, RHBDL1, CACNA1D, ZNF595, CCL17, PNMA2, TBC1D10C, EEF1A1, RPL13, C14orf180, OR2T8, MTTP, KLHL29,
SLIRP, ZFHX3, ADGRG1, ZNF483, HAL, SLC32A1, PEX12, TRAPPC14, SART1, ISYNA1, BSDC1, OXT, RNPEP, FAM120C, GPX1, USP50, ZNF250, UNC5D, MYG1, ALK, CAPN6, VN1R4, MESP1, CYP2C9, GLOD4,
FSTL5, CIB4, GGA1, LPCAT1, CEP170, RNF25, C22orf23, ARHGAP27, GAD2, PNISR, ADAMTS18, SLC17A8, FLCN, XPR1, TYMS, IGSF6, CLDND2, NT5DC1, SMARCAD1, RNASE2, PLA2G1B, KMT2B, CMTR1, KDELR2, MAN2B2,
ZFP64, MINAR2, FBXO17, USPL1, DOCK10, TPPP2, FAM110A, RAD51B, KANSL1, HMGB4, PFDN5, FKBP15, TPO, IQCB1, ZBTB33, TRIM66, TBC1D13, MFSD2A, ZNF644, VAMP3, SACK1B, CES4A, UBAP2, TMEM35A, TBXT,
PROM2, CALCR, SYTL5, TBX6, CYBB, SLC11A1, NAT10, TMED7, EEF1G, PEX3, EED, ZBTB5, SLC1A4, CHIC2, GPR17, SNCAIP, CIAO2A, SMIM5, TRHR, BOC, MESD, PRELID1, FBXO10, MAGED1, CENPH,
ODAD3, PJVK, COMMD2, RNASEL, FAM229B, TMPRSS3, RWDD2A, TRIQK, RBBP9, RETREG2, HSPA13, GLG1, TMED5, WTIP, SLC26A3, PRR9, TOP1MT, PIWIL2, NRP1, TIAL1, KLHDC10, LTO1, USP22, GLT6D1, GPBP1L1,
IL18RAP, GOLGA5, ADAM28, TDRD6, UBE2E1, FABP4, KAZN, TMEM121, PPP1R10, ERICH3, OR8I2, C1QA, NUP205, FUBP1, NKG7, TNFRSF10A, ATE1, TOPORS, SCP2D1, CCDC125, TBL3, CAPS2, NOTCH4, CFAP410, AVP,
RRS1, C5orf34, RPS21, PRPF6, TBC1D16, SNAI3, GSTZ1, DSC2, LGALS12, GPALPP1, GPR55, POLR2C, NEDD8, P2RX1, MTG2, NRSN2, PPP1R3G, CAPN7, MST1, TMX1, COMMD8, CPB2, TRPM6, C1QC, EBF2,
DRAXIN, MIXL1, BAIAP3, NUP88, GUCY2C, PSME1, RPS15, BLOC1S4, FGF4, PGD, BBX, TM4SF5, RBM27, TRIM42, LYRM9, CPA4, SAMD14, EFNA5, CYB561A3, ABCC6, DYNC1H1, ASCL1, NEUROG3, NPL, NTS,
ENO4, STOX1, SLC52A2, CADPS2, RRP7A, SNX7, CDKL3, FOXM1, AQP2, CD79B, MRNIP, FAM185A, TRIB3, CTDSPL2, POSTN, SPINDOC, CDC50B, HSD17B6, SPIDR, SNAPC2, PDE11A, FLOT1, SNAPC1, BRDT, LYPD8,
MORN2, KISS1, AGO3, ALG6, NAGS, GPR50, PCYOX1, RPL31, BTLA, VPS35, MLANA, TRIM24, CPLANE2, CDC7, UBA1, NELL1, CCSER1, GOSR1, EXOC7, RBM5, CA13, ZNF276, PANK1, DDX39A, SSR2,
TUBE1, SOFU1, EEIG1, C19orf44, VIRMA, RTL6, BAIAP2L2, RNF186, TM7SF3, DDX39B, FBP2, NTSR2, SLC28A1, UCHL3, GTF2H2, CLCF1, BAG2, HIVEP1, ZSWIM5, RHCG, RPS12, CPNE2, SRD5A1, EFCAB9, COX18,
MED28, EEF1AKMT2, IGSF23, POU2F3, EXOSC7, AAAS, SYNE4, MID2, POPDC3, PHLPP2, ZNF770, BCCIP, MAPT, NUDT16, USP11, FHL1, SPECC1L, RSPH4A, GJD4, SNAPC4, SYT4, SELP, GTPBP4, MC4R, YLPM1,
UTP15, GEMIN5, LY9, NLRP6, CDH23, RAB39B, GALNTL6, RNASEK, ZBED5, COPG1, KIAA0930, GPR62, RIPK1, ADAM30, CSF1, POU2F2, SARAF, METTL4, GLB1L2, CFDP1, NOS3, RPS23, RALGDS, MBOAT7, DLK1,
FAM50A, ARID3B, ELF1, UBQLNL, MMP8

Low expression (635):
C1R, PRDX4, PRSS38, PHPT1, H2BC7, MORN5, YTHDF1, ZFP69, LOC101928761, GPCPD1, NOTUM, KIAA0825, PHLDA2, NFIC, PIN1, UTP14A, MCM9, NRN1L, MREG, S100A9, DHPS, ABHD16B, RAB2B, POP5, FDXR,
RTN4RL2, PARP14, KIF13B, MSANTD1, UBE2F, NKAP, GPRC6A, TTC23L, OTC, FBXO48, COX10, AGTPBP1, PODN, KLHL27, PADI1, NUAK2, GML, TEDC2, TMEM184C, KRT25, GRAMD2A, TMEM221, CHCT1, GLRX3, CD164L2,
ASB12, B3GALT4, RGS6, GRAP2, NOTCH2, C8B, CWF19L2, ATP6V0D2, DAB2IP, ENDOV, UBQLN3, MANBA, ZNF354A, RAB11A, YAE1, HAUS3, CIITA, AFF1, STK31, LSMEM1, ENO1, TCAIM, ASGR1, PSD4, KIF1C,
FBLN7, CFAP119, GPR84, NOP10, PPARG, ZNF358, CRISP1, GXYLT2, POLR1B, MBD1, PTCD3, TMEM139, PGGT1B, FRMPD1, CHRNA5, ABHD6, SIAH3, CCDC13, CLEC12B, PTK7, EML4, MATCAP1, IQUB, DNAH14, HOXD12,
GNMT, MKNK2, TCF23, SLC25A5, VPS18, E2F4, PARP10, SLC25A46, ATP1A1, NFATC4, PEAR1, TADA2A, EXOC4, GAL3ST4, LRRIQ3, MED22, CNTF, CCDC186, CFAP96, ZSCAN30, ARHGEF28, DOCK3, AKT1S1, EHMT2, C2orf76,
CYP39A1, DSN1, KCNU1, SOCS4, NOX1, PCLAF, LRRC14B, SSU72, PLA2G2D, NLRP10, TDRD9, CRYGB, PIH1D1, CCDC126, KLHL42, LARP6, MLXIPL, GLRX2, HSD17B14, VEGFD, ACTC1, SLU7, SLCO4A1, ALG1, NAPSA,
COQ6, ARHGAP15, TIGD5, ARSA, HDAC4, ATP10B, SCFD1, PTGIS, SERPIND1, NPM3, ASCC1, IP6K3, SLC4A1, PKLR, COQ9, HMGCL, TSEN2, MCEMP1, VTI1A, NAA20, DVL3, CEP43, SCX, PCDHGB1, RBFA,
LPAR3, F11, APLNR, THAP1, CDON, AHNAK2, BCDIN3D, PRR32, ARAP1, RPA2, HSPBAP1, CYP2C8, SNAP23, ZNF317, PPM1B, PSMD2, GTPBP3, SLC25A37, PCDHB16, TFDP2, TRMT9B, TLX3, GAB3, SIAH2, SULT6B1,
KLF11, RHOBTB1, ABCA5, PYCR1, PACRG, CYFIP2, ABCD2, WDR44, NOL10, KAZALD1, PFN3, OXNAD1, GNA13, RAB32, DUOX1, FAM78A, KCNE2, HEPH, TANC1, TARM1, OSGEPL1, HELQ, SH3TC1, TMEM87A, SLC34A3,
NAALADL2, PRSS22, FPR2, BDKRB1, UBASH3A, OCSTAMP, NINL, ZNF627, TOMM40L, FAAP24, PTAR1, TRIM29, DMRT2, SSTR3, FNTB, FGF5, OLIG3, AIRE, TMIGD1, TMEM60, BBOF1, TUBD1, ACSM4, TBC1D22A, KRT79,
CCDC89, ZNF438, SLC7A2, NUP54, LRP11, SEC23A, YPEL4, IRAG2, PIGB, PTX4, RNF144B, PLA1A, HOXC13, KPNA4, PSMB3, SLC4A5, CARNS1, PIGG, BRCC3, NTNG2, FZD9, GALNT9, KRT73, HSH2D, WWP1,
TAF1B, ARL11, ADAM2, INSR, CXXC5, STK39, TNFAIP8, THG1L, TGFBRAP1, RAB4A, SPA17, MBD4, MRPL11, LRRC34, BRPF1, SPRED2, SCEL, IDI1, DNAJC1, SMYD4, WDFY2, CDK5RAP2, TBC1D2, LAMC2, FHIP1A,
TSEN54, BMAL1, KCTD15, PDE6C, LTB, RUSC2, KATNB1, PGS1, ZNF559-ZNF177, TMEM135, ROPN1L, TLE3, PAN2, NDUFB6, PC, GRIPAP1, FBXW8, SLA, TRMT2B, ZBTB18, IL11RA, CROT, FAM120A, NRCAM, SLC29A2,
KCNJ3, P3H2, PAIP1, MAD2L1BP, ASAH2, SCNN1B, SCN1B, HAPLN2, DARS1, PPP1R14B, NKPD1, ERF, ZRANB3, FBXW5, RBBP8, LOC102723903, ANKS1A, SLC43A1, ITIH4, EXOC3L1, RP1, PSMB10, OR4D6, TSLIG1, FMR1,
SUCNR1, PGBD1, TRAPPC6A, AMZ1, RARA, NR1D1, CACNB4, NFKBIB, YEATS4, MED20, RNF112, C3, KCNG1, SLC10A3, SERF2, SLC30A3, HECTD1, C6orf120, CSNK1G3, VMP1, GNPTAB, HSPB7, UBAC1, ZNF174, HOXC4,
TPCN1, PRR29, TMEM208, COL4A4, EDEM3, FBXO24, GPN2, IPO11, OSR1, GPAT2, MTCH2, DHRS7, BLNK, CSRP3, SOX15, USP51, SLC20A1, RENBP, ZYX, NFIB, ERBB2, IKBKB, RPGRIP1, PRX, DDX49,
APOA4, C4orf50, HDGF, KLF6, GRSF1, TMEM169, C17orf67, CNST, GAS1, ZC3H8, UBE2G1, MRPL24, HEMK1, ZNF567, DDX4, GATA6, MAB21L4, RHOH, TRIM38, PCYOX1L, C5AR1, MELTF, UBE2D1, MPZ, FAM178B,
TMEM126B, ORC1, TRAF2, DEXI, CLN8, LOC100129361, AGTR1, PTRH1, CLYBL, PDHX, FBXL15, SH2D1A, CHERP, CISD1, CMTM2, EIF2AK3, NUP155, YPEL5, IRF9, ACACB, DMRTB1, SH2D4A, GBF1, BFAR, MAFG,
TXNDC15, ZNF326, CLDN22, SLC37A4, GALE, KLB, GTPBP10, ATP23, AP1S3, ATP6V1G1, TELO2, BRSK2, RABL3, GUCY1A2, PIWIL4, PDE12, ST8SIA5, BMP5, KCNN4, KLHL6, DMRTC2, CSHL1, ZC3HAV1L, OLFM1, SCN8A,
APBB1, MYCBP, ARHGEF2, CMTM3, NLRP12, C18orf54, THEM6, MKRN2OS, FOXP3, RDH5, SEC16B, ZNF471, MINDY1, FREM2, ARHGAP9, RPS18, HOXC5, HTRA4, FAIM, ATP6V1G3, TTC9, SYVN1, FAM110D, PSCA, HDLBP,
IFNGR2, CNN3, PDZK1IP1, RWDD4, TIRAP, DDX20, DESI2, NOTCH1, SDR9C7, ACTL6A, ZKSCAN3, VNN1, SLC35C1, TRMT10B, BMP15, URB2, CIB3, NLN, KRT77, ARL1, FGF18, PPAT, MAPK10, SLC23A1, ATP8B1,
ATP6V1H, COQ8A, SPRY1, C11orf87, PPP3CC, PPIG, ZNF8, CPM, RMND5A, CBLB, CCSER2, ZNF717, UPP1, TMEM220, OR13D1, PPM1G, MCU, NHP2, MANBAL, MARK1, CCNG1, ALDOA, STAT1, METTL15, CNTRL,
STX18, SYNCRIP, ERCC6L2, OVOS2P, REG1B, MCTS1, BOLA1, MICU1, ACTR10, CNPY1, ANKRD46, ZNF827, GJB2, SOAT1, NR2E3, ZBTB48, PFKFB2, BAP1, OR8D4, ZZZ3, SCO1, TPT1, GLE1, PRCP, NR1H2,
IL5RA, ADAT2, REG1A, SPATA2, SORT1, ZNF691, LMAN2, MAPK13, SLC17A7, DBP, MYB, RB1CC1, TIMM21, TRADD, AZIN2, LPCAT4, TADA1, RAB39A, GLT8D2, ABRAXAS1, FNDC4, SMAD6, FSTL3, PTGIR, HSPB6,
PP2D1, GINS3, ZFAND4, GABPB2, SRSF11, UNC50, PRXL2C, LAMTOR3, PRMT2IP, LRRK1, MIP, GRM4, ANGPT2, OR10J5, COPS9, COL14A1, MYRFL, PRKAG1, PLEK2, LRRC57, NDUFAF4, RABEP2, CDS1, MYF6, ASF1A,
BZW2, ZKSCAN2, RSPH14, PCDHGB7, MEPE, BSN, KIF12, DMGDH, EPN3, YTHDF3
